# PMC8863882-41419 2022 4627 MOESM8 ESM.xlsx-S-table4-up FaDu DDP Vs FaDu-gene Id

Organism: Homo sapiens
Source: Enrichr library Rummagene signatures
Set type: gene sets mined from supplementary tables of open-access papers
Resource: https://rummagene.com/

Labelled up (455):
A1CF ABCA13 ABCA9 ABCB5 ABCG8 ACER3 ACOT7 ACOXL ACSF3 ACTRT2 ADGRG2 ADIPOR1 ADORA1 AGBL4 AJAP1 ANKMY1 ARB2A ARHGDIG ARHGEF16 ARL8A ARMC9 ARMH3 ASAH2 ASPN ASXL1
ATP6V1E2 ATPAF1 ATRNL1 ATXN7L1 AUH B3GALT1 BAD BARX1 BCAP29 BCAT1 BEND5 BICD2 BTF3L4 CA6 CACNA1B CACNB1 CAMTA1 CAP2 CARD19 CBLL1 CBLL2 CCDC149 CCDC27 CCDC68 CCDC71L
CCDC73 CCSER1 CDCA7L CDHR3 CDK11A CDK11B CDK20 CDKN2C CENPP CEP104 CERS6 CFAP20DC CFAP74 CHD5 CHID1 CHN1 CISD1 CKS2 CLASP1 CLN8 CMPK1 COBLL1 COG5 COL25A1 CPNE4
CRMP1 CSRNP3 CSTF2T CTH CUX1 CYB5R1 CYP4A11 CYP4A22 CYP4B1 CYP4X1 DDX3X DESI1 DFFB DIRAS2 DKK1 DLC1 DLD DMBX1 DMRTA2 DNAAF9 DNAH10 DNAJB9 DNAJC11 DNAJC2 DNM3
DOCK3 DPP4 DPP6 DPYSL2 DRC8 DUS4L ECM2 EFCAB10 EFCAB14 EFHB EIF4E ELAVL4 EMP2 ENO1 EP300 EPS15 ERRFI1 ESPN EVC EXOC4 FAAH FAAP20 FAF1 FAM120A FAP
FBP2 FGD3 FHIT FHOD3 FIGN FMN1 FOXD2 FOXE3 FREM1 FSTL5 GABRD GADD45G GALNT3 GCA GCG GDPD4 GDPD5 GFOD1 GLYAT GNB1 GOLGB1 GOLM1 GPR137 GPR153 GPR22
GPR37L1 GRAMD2B GRB14 GSG1L HBE1 HBP1 HES2 HES3 HES5 HMGB1 HNF4G HS1BP3 HTR7 IARS1 ICMT IFIH1 IGF2BP3 IGSF23 IPMK IPPK IQSEC2 ITGB6 JAZF1 KCNAB2 KCNH7
KCNMA1 KCNT2 KDM5B KIAA1217 KIF21A KLHL12 KLHL20 KLHL21 KMT2E KNCN KRABD5 KTI12 LAMB1 LGR6 LHFPL3 LRP2BP LRP8 LRRC41 LRRC47 LRRC69 LURAP1 LY75 LY75-CD302 MAP3K20 MASP1
MAST2 MBL2 MBNL1 MCUB MDGA2 MEGF6 MGAT5 MIB2 MICAL3 MKLN1 MKNK1 MMEL1 MMP23B MOB3C MORN1 MOSMO MTO1 MUC17 MYOCD MYOG NAA60 NADK NAMPT NCAN NEDD9
NEO1 NFIL3 NIN NINJ1 NOL8 NOL9 NPHP4 NRCAM NRDC NSD1 NSUN4 NUTF2 NUTM2A NUTM2B NUTM2D NUTM2E NUTM2F NUTM2G NXNL2 OGN OMD OPRD1 ORC5 OSBPL9 OXR1
PANK4 PARG PARK7 PCDH15 PDE3B PDE4B PDZK1IP1 PER3 PEX10 PGPEP1 PGPEP1L PHF12 PHF13 PHF2 PI4K2B PIGC PIK3CG PIK3R3 PKD2L2 PLA2R1 PLCH2 PLEKHA2 PLEKHG5 PMPCB PNMA1
PNPLA8 POMGNT1 PPFIA4 PPP1R12B PPP1R14C PPP1R9A PPP2R3A PPP3CA PPP4R2 PRDM16 PRKAR2B PRKCZ PRKG1 PRXL2B PSMC2 PSMD14 PTGES PTPDC1 PTPN7 PUS7 PUS7L R3HDM1 RAB3B RABGAP1L RABIF
RAD54L RBMS1 RELN RER1 RERE RFT1 RGS11 RINT1 RIPOR3 RNF11 RNF130 RNF169 RNF207 ROR2 RPL22 RRP12 RSPH1 RUNX1 RYR2 S1PR3 SANBR SCN1A SCN2A SCN3A SCN7A
SCN9A SECISBP2 SEMA4D SEZ6L SGF29 SGMS1 SHC3 SHROOM3 SKI SLC16A2 SLC26A3 SLC26A4 SLC26A5 SLC35E2A SLC35E2B SLC38A11 SLC45A1 SLC47A1 SLC47A2 SLC4A10 SLC5A9 SLC71A2 SMIM1 SMYD3 SNX25
SNX30 SORCS2 SPATA31E1 SPATA6 SPIN1 SPPL2A SPRYD7 SPTLC1 SRPK2 SSH2 ST13 ST13P4 ST13P5 STIL STK39 STT3B SUPT3H SUSD3 SYDE2 SYK SYPL1 SYT2 TAL1 TAMM41 TANK
TAS1R1 TBC1D16 TBR1 TENM2 TEX10 TEX38 TFAM TGFBRAP1 THAP3 TIMM23 TIMM23B TMEM132E TMEM183A TMEM183BP TMEM52 TMEM63A TNFRSF14 TNFRSF25 TNFRSF9 TNS3 TP73 TPO TPRG1L TRABD2B TRIOBP
TRPC5 TSGA10 TSPAN1 TTC21B TTC34 TTC39A TXNDC12 UBAP2 UBE2D1 UBE2T UBR1 UGT1A1 UGT1A10 UGT1A6 UGT1A7 UGT1A8 UGT1A9 UQCRH UQCRHL UTS2 VAMP3 VWA2 WASHC2A WASHC2C WDPCP
WNK2 WRAP73 XIRP2 XRRA1 ZBTB48 ZCCHC2 ZFP14 ZFYVE9 ZNF107 ZNF117 ZNF169 ZNF208 ZNF490 ZNF493 ZNF595 ZNF600 ZNF607 ZNF708 ZNF716 ZNF718 ZNF726 ZNF728 ZNF729 ZNF732 ZNF880
ZNF90 ZNF91 ZNF99 ZSWIM5 ZWINT

Study: PMC8863882
